Pulmonary Edema
Homo sapiens, Enrichr library DisGeNET

Set type: genes associated with a disease
Resource: https://www.disgenet.org

Genes (77):
- ACE (angiotensin I converting enzyme)
- ADA (adenosine deaminase)
- ADIPOQ (adiponectin, C1Q and collagen domain containing)
- ADRB2 (adrenoceptor beta 2)
- ALB (albumin)
- ALOX5 (arachidonate 5-lipoxygenase)
- AQP1 (aquaporin 1 (Colton blood group))
- ATN1 (atrophin 1)
- BCL2 (BCL2 apoptosis regulator)
- CAT (catalase)
- CCL2 (C-C motif chemokine ligand 2)
- CEL (carboxyl ester lipase)
- CFTR (CF transmembrane conductance regulator)
- CLDN4 (claudin 4)
- CPE (carboxypeptidase E)
- CXCL2 (C-X-C motif chemokine ligand 2)
- CXCL8 (C-X-C motif chemokine ligand 8)
- CYP11B2 (cytochrome P450 family 11 subfamily B member 2)
- DDIT3 (DNA damage inducible transcript 3)
- ENTPD1 (ectonucleoside triphosphate diphosphohydrolase 1)
- EPAS1 (endothelial PAS domain protein 1)
- F2R (coagulation factor II thrombin receptor)
- FGF10 (fibroblast growth factor 10)
- FGF7 (fibroblast growth factor 7)
- GHRH (growth hormone releasing hormone)
- HIF1A (hypoxia inducible factor 1 subunit alpha)
- HPGDS (hematopoietic prostaglandin D synthase)
- HSPA1A (heat shock protein family A (Hsp70) member 1A)
- IFNG (interferon gamma)
- IL2 (interleukin 2)
- IL2RA (interleukin 2 receptor subunit alpha)
- IL6 (interleukin 6)
- ISG20 (interferon stimulated exonuclease gene 20)
- ITGB6 (integrin subunit beta 6)
- KLF4 (KLF transcription factor 4)
- LY96 (lymphocyte antigen 96)
- MARK2 (microtubule affinity regulating kinase 2)
- MPO (myeloperoxidase)
- MUC5AC (mucin 5AC, oligomeric mucus/gel-forming)
- MUC5B (mucin 5B, oligomeric mucus/gel-forming)
- NCF1 (neutrophil cytosolic factor 1)
- NFKB1 (nuclear factor kappa B subunit 1)
- NOS2 (nitric oxide synthase 2)
- NOS3 (nitric oxide synthase 3)
- NR1I2 (nuclear receptor subfamily 1 group I member 2)
- NRG1 (neuregulin 1)
- NT5E (5'-nucleotidase ecto)
- PARP9 (poly(ADP-ribose) polymerase family member 9)
- PECAM1 (platelet and endothelial cell adhesion molecule 1)
- PRKAG2 (protein kinase AMP-activated non-catalytic subunit gamma 2)
- PRRT2 (proline rich transmembrane protein 2)
- PTGDS (prostaglandin D2 synthase)
- PTGS2 (prostaglandin-endoperoxide synthase 2)
- PWAR1 (Prader Willi/Angelman region RNA 1)
- S1PR2 (sphingosine-1-phosphate receptor 2)
- SARS1 (seryl-tRNA synthetase 1)
- SCNN1A (sodium channel epithelial 1 subunit alpha)
- SEMA6A (semaphorin 6A)
- SERPINE1 (serpin family E member 1)
- SFTPB (surfactant protein B)
- SFTPC (surfactant protein C)
- SGK1 (serum/glucocorticoid regulated kinase 1)
- SGMS1 (sphingomyelin synthase 1)
- SLC27A5 (solute carrier family 27 member 5)
- SLC29A1 (solute carrier family 29 member 1 (Augustine blood group))
- SLC29A2 (solute carrier family 29 member 2)
- SLC52A2 (solute carrier family 52 member 2)
- SPHK1 (sphingosine kinase 1)
- STIM1 (stromal interaction molecule 1)
- TEK (TEK receptor tyrosine kinase)
- TGFA (transforming growth factor alpha)
- TNF (tumor necrosis factor)
- TRPV1 (transient receptor potential cation channel subfamily V member 1)
- TWIST1 (twist family bHLH transcription factor 1)
- VEGFA (vascular endothelial growth factor A)
- VWF (von Willebrand factor)
- WDR26 (WD repeat domain 26)
